Relations of Homo sapiens RASGEF1A in MSigDB transcription factor motif sets, through Pathway Commons

RASGEF1A has its expression controlled by ATF4; EGR1; EGR2; EGR3; EGR4; GTF3A; HLF; HSF1; IRF7; MIF; MYOD1; REPIN1; RFX1; RUNX1; SP1; SPZ1; TCF12; TFAP4; TFDP1; UBP1; ZBTB14.